Organism: Rattus norvegicus
Source: miEAA, miRTarBase mature

microRNAs (1):
rno-let-7d-3p

microRNA set: Hmga2
